# mitochondrial DNA depletion syndrome

Organism: Caenorhabditis elegans
Source: Alliance of Genome Resources disease annotations
Evidence codes: IEA electronic annotation

A mitochondrial metabolism disease that is characterized by significant reduction in mitochondrial DNA in affected tissues, resulting in impaired mtDNA-encoded protein synthesis and energy production in the affected tissues and organs.

Associated genes (3):
- T18D3.9 (Mitochondrial inner membrane protein Mpv17): implicated via orthology, IEA based on Mpv17 (Dme), mpv17 (Dre)
- twnk-1 (SF4 helicase domain-containing protein): implicated via orthology, IEA based on Twnk (Mmu)
- slc-25A10 (Mitochondrial dicarboxylate carrier): implicated via orthology, IEA based on DIC1 (Sce)

Further genes annotated to more specific terms (23):
ant-1.1 ant-1.2 ant-1.3 ant-1.4 C27H6.9 C47E12.2 eat-3 F25B4.7 F45G2.9 F52C9.3 fbxl-2 guk-1 hmg-5 K07C5.3 polg-1 R04F11.5 rnr-2 slc-25A21 suca-1 sucl-1 sucl-2 Y73B6BL.14 ZK470.1

Identifier: DOID:0070329
Synonyms: mitochondrial DNA depletion syndromes; mtDNA depletion syndrome
Parent terms: is a mitochondrial metabolism disease
Child terms with annotated genes: mitochondrial DNA depletion syndrome-21 (1); mitochondrial DNA depletion syndrome 17 (1); mitochondrial DNA depletion syndrome 18 (1); mitochondrial DNA depletion syndrome 19 (1); mitochondrial DNA depletion syndrome 20 (2); mitochondrial DNA depletion syndrome 3 (2); Alpers-Huttenlocher syndrome (1); mitochondrial DNA depletion syndrome 5 (1); mitochondrial DNA depletion syndrome 6 (2); mitochondrial DNA depletion syndrome 9 (2); mitochondrial DNA depletion syndrome 11 (1); mitochondrial DNA depletion syndrome 12a (4); mitochondrial DNA depletion syndrome 13 (1); Sengers syndrome (8); mitochondrial DNA depletion syndrome 12b (6); mitochondrial DNA depletion syndrome 14 (1); mitochondrial DNA depletion syndrome 15 (1); Mitochondrial DNA Depletion Syndrome, MNGIE Type (4); Mitochondrial DNA Depletion Syndrome, Hepatocerebral Form, Autosomal Recessive (1)
